Organism: Homo sapiens
Source: miEAA, NPInter mature

microRNAs (17):
hsa-miR-1182, hsa-miR-132-3p, hsa-miR-135a-5p, hsa-miR-135b-3p, hsa-miR-1972, hsa-miR-205-3p, hsa-miR-2276-3p, hsa-miR-4261, hsa-miR-4330, hsa-miR-466, hsa-miR-494-3p, hsa-miR-501-3p, hsa-miR-502-3p, hsa-miR-654-3p, hsa-miR-873-5p, hsa-miR-892a, hsa-miR-892b

microRNA set: TRMT11
